Organism: Homo sapiens
Source: GenCC gene-disease validity submissions

Genes (1):
- GRIN2D (glutamate ionotropic receptor NMDA type subunit 2D): strong (autosomal dominant, Ambry Genetics); strong (autosomal dominant, Labcorp Genetics (formerly Invitae)) PMID:27616483 PMID:28491004; strong (autosomal dominant, G2P) PMID:27616483; strong (autosomal dominant, PanelApp Australia) PMID:27616483 PMID:30280376

Disease: developmental and epileptic encephalopathy, 46
Identifier: MONDO:0014947
